Organism: Rattus norvegicus
Source: miEAA, GO Annotations indirect mature

microRNAs (7):
- rno-miR-200a-3p
- rno-miR-127-3p
- rno-miR-138-5p
- rno-miR-9a-5p
- rno-miR-140-5p
- rno-miR-93-5p
- rno-miR-34a-5p

microRNA set: histone deacetylation (GO:0016575)
